MAN2C1
Homo sapiens, miEAA, NPInter mature

microRNAs (80):
hsa-miR-10a-3p, hsa-miR-10b-3p, hsa-miR-1224-3p, hsa-miR-125a-3p, hsa-miR-125b-5p, hsa-miR-127-5p, hsa-miR-129-2-3p, hsa-miR-129-5p, hsa-miR-1306-3p, hsa-miR-130a-3p, hsa-miR-130b-3p, hsa-miR-135b-5p, hsa-miR-139-3p, hsa-miR-145-3p, hsa-miR-151a-3p, hsa-miR-152-3p, hsa-miR-15b-5p, hsa-miR-16-1-3p, hsa-miR-188-3p, hsa-miR-192-3p, hsa-miR-199a-5p, hsa-miR-205-5p, hsa-miR-214-5p, hsa-miR-215-5p, hsa-miR-216a-3p,
hsa-miR-218-1-3p, hsa-miR-22-3p, hsa-miR-27b-3p, hsa-miR-28-3p, hsa-miR-296-3p, hsa-miR-29a-5p, hsa-miR-29b-2-5p, hsa-miR-301a-3p, hsa-miR-301b-3p, hsa-miR-302b-3p, hsa-miR-3064-3p, hsa-miR-31-5p, hsa-miR-3139, hsa-miR-3184-3p, hsa-miR-320b, hsa-miR-320c, hsa-miR-320d, hsa-miR-324-3p, hsa-miR-328-3p, hsa-miR-330-3p, hsa-miR-331-3p, hsa-miR-338-3p, hsa-miR-339-5p, hsa-miR-342-3p, hsa-miR-34a-3p,
hsa-miR-362-5p, hsa-miR-3666, hsa-miR-3681-3p, hsa-miR-370-3p, hsa-miR-376c-3p, hsa-miR-409-5p, hsa-miR-423-5p, hsa-miR-424-5p, hsa-miR-4295, hsa-miR-4319, hsa-miR-4429, hsa-miR-4488, hsa-miR-449a, hsa-miR-449b-3p, hsa-miR-454-3p, hsa-miR-455-3p, hsa-miR-485-3p, hsa-miR-486-3p, hsa-miR-495-3p, hsa-miR-497-3p, hsa-miR-5195-3p, hsa-miR-532-3p, hsa-miR-670-5p, hsa-miR-6835-3p, hsa-miR-6866-3p,
hsa-miR-6884-5p, hsa-miR-708-3p, hsa-miR-744-3p, hsa-miR-874-3p, hsa-miR-877-3p
